Gene set: MP:0002116 abnormal craniofacial bone morphology
Species: Mus musculus
Database: Enrichr library MGI Mammalian Phenotype 2017
Set type: genes associated with a phenotype

Genes (56):
Hoxa3, Nkx3-2, Pds5b, Tbx1, Brd4, Fgfr1, Ank, Fgf18, Runx2, Apaf1, Acan, Tgfb2, Dlx6, Chuk, Tcof1, Ift140, Acvr2a, Dlx5, Pkdcc, Pax9, Pax1, Dph1, Gata3, Phex, Fign,
Sall4, Cdkn1c, Col2a1, Disp1, Tnfsf11, Gja1, Foxc1, Sh3bp2, Chsy1, Irf6, Pbx1, Pax6, Axin1, Zmpste24, Nipbl, Src, Creb3l2, Hand2, Zeb1, Foxc2, Pkd1, Slc35d1, Tshz1, Nfix, Six1,
Ednra, Piga, Tcf15, Ltbp3, Shh, Fgfr2
